Organism: Homo sapiens
Source: Enrichr library Virus-Host PPI P-HIPSTer 2020
Set type: human proteins that interact, or are predicted to interact, with a virus or viral protein
Resource: http://phipster.org/

Genes (54):
ATM, HSPA4, ARHGEF4, ARF6, VARS1, TRIM24, BAG3, TAF1, EEF2K, SUMO2, ARL2, RAB5A, UBD, SMARCA4, FN1, EP300, YWHAE, UBC, EZR, ESR1, ALB, ARL11, GRK2, STAT3, KAT2B,
UPK1A, TAP2, BAZ2B, YWHAB, SRC, STAT1, GRB2, SFN, PALS1, KAT2A, CECR2, YWHAZ, YWHAG, YWHAQ, ARFIP2, MSN, BRD1, PIK3R1, GFER, TNFRSF21, XCR1, BRPF1, CTNNB1, APP, BRD4,
DYNC1H1, TRIM28, YWHAH, RAD23B

Gene set: Monkeypox virus sulfhydryl oxidase
